Phenotype: Increased megakaryocyte colony forming unit count
Species: Homo sapiens
Database: Human Phenotype Ontology gene annotations
Description: Increased numbers of megakryocyte precursors (megakaryocyte colony forming units) in the bone marrow.
Identifier: HP:0034010
Parent terms: is a Abnormal megakaryocyte morphology

Genes with this phenotype in their diseases (1):
- ANKRD26 (ankyrin repeat domain 26): thrombocytopenia 2 (OMIM:188000, 2/2)
